Organism: Homo sapiens
Source: Rat Genome Database disease ontology annotations
Evidence codes: EXP inferred from experiment

Genes annotated directly (2):
- TP53 (tumor protein p53): EXP from CTD PMID:14961032
- KANSL1 (KAT8 regulatory NSL complex subunit 1): EXP from CTD PMID:22544363

Disease: Chromosome 17 Deletion
Identifier: DOID:9001626
Synonyms: 17p- syndrome; chromosome 17p deletion syndrome; Deletion 17p Syndrome; interstitial deletion 17p; partial monosomy 17p
Parent terms: is a chromosomal deletion syndrome
